Organism: Homo sapiens
Source: miEAA, GO Annotations indirect mature

microRNAs (15):
hsa-miR-1827, hsa-miR-25-5p, hsa-miR-3929, hsa-miR-4478, hsa-miR-4649-3p, hsa-miR-4722-5p, hsa-miR-485-5p, hsa-miR-665, hsa-miR-6746-5p, hsa-miR-6771-5p, hsa-miR-6808-5p, hsa-miR-6884-5p, hsa-miR-6893-5p, hsa-miR-7160-5p, hsa-miR-940

microRNA set: neuromedin U receptor activity (GO:0001607)
